Organism: Homo sapiens
Source: miEAA, NPInter precursor

microRNAs (3):
- hsa-mir-107
- hsa-mir-196a-2
- hsa-mir-206

microRNA set: SLC35C2
